Disease: Adenoma, Microcystic
Species: Homo sapiens
Database: DisGeNET, all sources
UMLS: C0205648
Class: Neoplastic Process

Score 0.3 or more (36):
- CTNNB1 (catenin beta 1)
- VHL (von Hippel-Lindau tumor suppressor)
- ALOX5 (arachidonate 5-lipoxygenase)
- APC (APC regulator of Wnt signaling pathway)
- ATP1A1 (ATPase Na+/K+ transporting subunit alpha 1)
- ATP2A3 (ATPase sarcoplasmic/endoplasmic reticulum Ca2+ transporting 3)
- ATP2B3 (ATPase plasma membrane Ca2+ transporting 3)
- BCL2 (BCL2 apoptosis regulator)
- BCL2L1 (BCL2 like 1)
- CACNA1D (calcium voltage-gated channel subunit alpha1 D)
- CYP1B1 (cytochrome P450 family 1 subfamily B member 1)
- GJA1 (gap junction protein alpha 1)
- GJB1 (gap junction protein beta 1)
- IGF1 (insulin like growth factor 1)
- KCNJ5 (potassium inwardly rectifying channel subfamily J member 5)
- KRAS (KRas proto-oncogene, GTPase)
- MTRR (5-methyltetrahydrofolate-homocysteine methyltransferase reductase)
- MUC2 (mucin 2, oligomeric mucus/gel-forming)
- NF1 (neurofibromin 1)
- PRL (prolactin)
- PTMA (prothymosin alpha)
- SELENOP (selenoprotein P)
- SLC19A1 (solute carrier family 19 member 1)
- TCN2 (transcobalamin 2)
- TP53 (tumor protein p53)
- TSHR (thyroid stimulating hormone receptor)
- TXNRD1 (thioredoxin reductase 1)
- AIP (AHR interacting HSP90 co-chaperone)
- ABCG2 (ATP binding cassette subfamily G member 2 (JR blood group))
- SUZ12 (SUZ12 polycomb repressive complex 2 subunit)
- AMACR (alpha-methylacyl-CoA racemase)
- TRPM7 (transient receptor potential cation channel subfamily M member 7)
- MIR144 (microRNA 144)
- MIR345 (microRNA 345)
- MIR425 (microRNA 425)
- MIR497 (microRNA 497)

Score below 0.1, mostly text-mined (9):
CDKN2A, S100A9, CDK2AP2, SUB1, RPP14, LAMTOR2, SF3B6, H3P8, H3P10
